mRNA cleavage stimulating factor complex
Arabidopsis thaliana, Gene Ontology annotations

A protein complex required for mRNA cleavage but not for poly(A) addition.

Identifier: GO:0005848
Parent terms: is a mRNA cleavage factor complex
Aspect: cellular component
Evidence codes: IBA biological aspect of ancestor; IEA electronic annotation

Genes annotated directly (2):
- CSTF77 (Tetratricopeptide repeat (TPR)-like superfamily protein): part of, IBA
- AT5G60940 (Transducin/WD40 repeat-like superfamily protein): part of, IEA; IBA
